Elevated expression in Adrenal endocrine cells (cell type group)
Homo sapiens, Human Protein Atlas

Genes (437):
- MRAP: (cell type enhanced, 38.4 nCPM)
- MCF2L2 (MCF.2 cell line derived transforming sequence-like 2): (cell type enhanced, 977.1 nCPM)
- KIF26A: (cell type enhanced, 53.2 nCPM)
- GRIK1: (group enriched, 1297.7 nCPM)
- CFAP418: (cell type enhanced, 31.9 nCPM)
- RGS7BP: (cell type enhanced, 85.1 nCPM)
- GRIK5: (cell type enhanced, 53.2 nCPM)
- EML5: (cell type enhanced, 872.2 nCPM)
- KCNJ5: (cell type enhanced, 123.7 nCPM)
- SCN3B: (cell type enhanced, 74.5 nCPM)
- PDGFD (platelet derived growth factor D): (group enriched, 2192.0 nCPM)
- ARHGEF40: (cell type enhanced, 146.9 nCPM)
- ALAD: (cell type enhanced, 172.2 nCPM)
- RDX: (cell type enhanced, 1292.9 nCPM)
- KCTD21: (cell type enhanced, 31.9 nCPM)
- CNKSR2: (group enriched, 457.4 nCPM)
- TIGD6: (cell type enhanced, 21.3 nCPM)
- TMOD1: (cell type enhanced, 563.8 nCPM)
- TSHZ3: (cell type enhanced, 191.5 nCPM)
- NCAM1 (neural cell adhesion molecule 1): (cell type enhanced, 819.0 nCPM)
- ALAS1: (cell type enhanced, 534.3 nCPM)
- ZSWIM5 (zinc finger SWIM-type containing 5): (cell type enhanced, 529.2 nCPM)
- AP3B2 (adaptor related protein complex 3 subunit beta 2): (cell type enhanced, 95.7 nCPM)
- ITGA1: (cell type enhanced, 611.9 nCPM)
- ACVR2B: (cell type enhanced, 61.1 nCPM)
- PENK: (cell type enhanced, 372.3 nCPM)
- MCOLN2: (cell type enhanced, 69.4 nCPM)
- CCSER1: (cell type enhanced, 4297.3 nCPM)
- CCBE1: (cell type enhanced, 959.8 nCPM)
- ACKR2: (cell type enhanced, 10.6 nCPM)
- FNDC5: (cell type enhanced, 42.5 nCPM)
- CNTN1: (cell type enhanced, 797.8 nCPM)
- RUNDC3B: (cell type enhanced, 376.3 nCPM)
- PAMR1: (cell type enhanced, 276.6 nCPM)
- GLRA3: (cell type enhanced, 31.9 nCPM)
- VEPH1: (cell type enhanced, 292.0 nCPM)
- DNLZ: (cell type enhanced, 10.6 nCPM)
- PPP1R3E: (cell type enhanced, 72.7 nCPM)
- WDR17: (cell type enhanced, 127.6 nCPM)
- SYT1: (cell type enhanced, 1372.2 nCPM)
- MARCHF4: (cell type enhanced, 63.8 nCPM)
- KIAA1958: (cell type enhanced, 735.4 nCPM)
- CADPS: (cell type enhanced, 1297.7 nCPM)
- NBPF1: (cell type enhanced, 82.5 nCPM)
- GLRA1: (cell type enhanced, 42.5 nCPM)
- SALL4: (cell type enhanced, 21.3 nCPM)
- WDCP: (cell type enhanced, 21.3 nCPM)
- HAND2: (cell type enhanced, 180.8 nCPM)
- ZNF219: (cell type enhanced, 68.6 nCPM)
- NKAIN3: (cell type enhanced, 571.8 nCPM)
- ANKRA2: (cell type enhanced, 126.6 nCPM)
- CACNA1E: (group enriched, 265.9 nCPM)
- GRAMD1B (GRAM domain containing 1B): (cell type enhanced, 1195.6 nCPM)
- PLAG1: (cell type enhanced, 127.6 nCPM)
- ENSG00000284776: (cell type enhanced, 10.6 nCPM)
- SLC6A9: (cell type enhanced, 53.3 nCPM)
- NIPSNAP3B: (cell type enhanced, 119.4 nCPM)
- ZFP28: (cell type enhanced, 31.9 nCPM)
- ADAMTS19: (cell type enhanced, 393.6 nCPM)
- PDE2A: (cell type enhanced, 63.8 nCPM)
- ABCC3: (cell type enhanced, 816.2 nCPM)
- RNF112: (cell type enhanced, 10.6 nCPM)
- PLCXD3: (cell type enhanced, 319.1 nCPM)
- SLC29A4: (cell type enhanced, 74.5 nCPM)
- RAB3C: (cell type enhanced, 255.3 nCPM)
- RNF228: (cell type enhanced, 10.6 nCPM)
- PIANP: (cell type enhanced, 31.9 nCPM)
- NXPH1: (cell type enhanced, 641.4 nCPM)
- SEMA6A: (cell type enhanced, 800.9 nCPM)
- UNC80: (group enriched, 648.9 nCPM)
- GATA6: (cell type enhanced, 380.3 nCPM)
- DGAT1: (cell type enhanced, 20.4 nCPM)
- TH: (cell type enriched, 414.8 nCPM)
- PHF10: (cell type enhanced, 188.6 nCPM)
- CLSTN2: (cell type enhanced, 457.4 nCPM)
- ST6GALNAC5: (cell type enhanced, 338.6 nCPM)
- APC2: (group enriched, 85.1 nCPM)
- INTS9: (cell type enhanced, 184.0 nCPM)
- CYB561: (cell type enhanced, 287.2 nCPM)
- CHRNB2: (cell type enhanced, 10.6 nCPM)
- CHST1: (cell type enhanced, 42.5 nCPM)
- DDR2: (cell type enhanced, 741.1 nCPM)
- STMN2: (cell type enhanced, 95.7 nCPM)
- ENSG00000268750: (cell type enhanced, 10.6 nCPM)
- ENSG00000285245: (cell type enhanced, 10.6 nCPM)
- SLC6A2 (solute carrier family 6 member 2): (cell type enhanced, 31.9 nCPM)
- PROKR1: (cell type enhanced, 10.6 nCPM)
- ASTN1: (group enriched, 168.2 nCPM)
- RALYL: (cell type enhanced, 3795.8 nCPM)
- NT5C1A: (cell type enhanced, 31.9 nCPM)
- LINGO4: (cell type enhanced, 10.6 nCPM)
- RIMS3: (cell type enhanced, 42.5 nCPM)
- CACNA1D: (cell type enhanced, 859.0 nCPM)
- ADGRV1: (cell type enhanced, 788.9 nCPM)
- USP27X: (cell type enhanced, 21.3 nCPM)
- SCG2: (cell type enhanced, 691.4 nCPM)
- KCNJ12: (cell type enhanced, 31.9 nCPM)
- FADS6: (cell type enhanced, 18.4 nCPM)
- PRRT4: (group enriched, 21.3 nCPM)
- DHCR24: (cell type enhanced, 685.5 nCPM)
- SPTBN4: (cell type enhanced, 148.9 nCPM)
- PHOX2A: (cell type enriched, 63.8 nCPM)
- HRK: (cell type enhanced, 74.5 nCPM)
- NRK: (cell type enhanced, 135.3 nCPM)
- MYT1L: (cell type enhanced, 329.7 nCPM)
- CCN3: (cell type enriched, 556.8 nCPM)
- WHRN: (cell type enhanced, 370.8 nCPM)
- MINAR1: (cell type enhanced, 131.5 nCPM)
- MCOLN3: (cell type enhanced, 433.2 nCPM)
- UNC5B (unc-5 netrin receptor B): (cell type enhanced, 117.0 nCPM)
- AMPD2: (cell type enhanced, 95.7 nCPM)
- KCNQ1: (group enriched, 1118.5 nCPM)
- GABRG2: (cell type enhanced, 42.5 nCPM)
- HOXA5: (cell type enhanced, 2.5 nCPM)
- RCOR2: (cell type enhanced, 10.6 nCPM)
- NGB: (cell type enhanced, 10.6 nCPM)
- JPH3: (cell type enhanced, 31.9 nCPM)
- SLC47A1: (cell type enhanced, 140.3 nCPM)
- PTPRR: (cell type enhanced, 159.6 nCPM)
- SIMC1: (cell type enhanced, 291.0 nCPM)
- ANO4: (cell type enhanced, 489.3 nCPM)
- HPCAL4: (cell type enhanced, 21.3 nCPM)
- PRLHR: (group enriched, 31.9 nCPM)
- MAMSTR: (cell type enhanced, 109.1 nCPM)
- C4orf50: (cell type enhanced, 21.3 nCPM)
- SNAP91: (cell type enhanced, 234.0 nCPM)
- GSTA4: (cell type enhanced, 1227.3 nCPM)
- AMHR2: (cell type enhanced, 52.5 nCPM)
- TBC1D8B: (cell type enhanced, 127.5 nCPM)
- IGDCC4: (cell type enhanced, 50.8 nCPM)
- SH3BP5: (cell type enhanced, 806.2 nCPM)
- JADE3: (cell type enhanced, 200.2 nCPM)
- DNAI3: (cell type enhanced, 179.5 nCPM)
- SYT4: (group enriched, 63.8 nCPM)
- ACVR1C: (cell type enhanced, 138.3 nCPM)
- DGKK: (cell type enhanced, 74.5 nCPM)
- NANOGP8 (Nanog homeobox retrogene P8): (group enriched, 3.1 nCPM)
- KCTD3: (cell type enhanced, 333.0 nCPM)
- DMRTC1B: (cell type enhanced, 10.6 nCPM)
- PCLO (piccolo presynaptic cytomatrix protein): (cell type enhanced, 840.3 nCPM)
- COLGALT2: (cell type enhanced, 117.0 nCPM)
- CDH2 (cadherin 2): (cell type enhanced, 850.4 nCPM)
- TAFA3: (cell type enhanced, 31.9 nCPM)
- LONRF2 (LON peptidase N-terminal domain and ring finger 2): (cell type enhanced, 455.1 nCPM)
- CYP11B2: (cell type enriched, 32.2 nCPM)
- SLC37A2: (cell type enhanced, 95.2 nCPM)
- PPM1E: (cell type enhanced, 361.2 nCPM)
- RGS4: (group enriched, 53.2 nCPM)
- RELN (reelin): (group enriched, 170.2 nCPM)
- CSDC2: (cell type enhanced, 74.9 nCPM)
- CHGB (chromogranin B): (cell type enhanced, 2903.9 nCPM)
- FBXL7 (F-box and leucine rich repeat protein 7): (cell type enhanced, 1878.8 nCPM)
- SEZ6L: (cell type enhanced, 202.1 nCPM)
- SCML2: (cell type enhanced, 61.9 nCPM)
- GJD2: (group enriched, 21.3 nCPM)
- RTL1 (retrotransposon Gag like 1): (cell type enhanced, 42.5 nCPM)
- L1CAM: (cell type enhanced, 85.1 nCPM)
- AKR1B1: (cell type enhanced, 909.6 nCPM)
- PORCN: (cell type enhanced, 42.8 nCPM)
- SORBS2: (cell type enhanced, 3606.0 nCPM)
- FAM43B: (cell type enhanced, 4.7 nCPM)
- TPP1: (cell type enhanced, 96.0 nCPM)
- VSTM2A: (group enriched, 31.9 nCPM)
- CPEB4: (cell type enhanced, 1333.5 nCPM)
- KNDC1 (kinase non-catalytic C-lobe domain containing 1): (cell type enhanced, 77.1 nCPM)
- DGKB: (cell type enhanced, 755.2 nCPM)
- CHRNA3 (cholinergic receptor nicotinic alpha 3 subunit): (cell type enhanced, 117.0 nCPM)
- COL15A1: (cell type enhanced, 335.6 nCPM)
- TBC1D4: (cell type enhanced, 1167.5 nCPM)
- CDH18: (cell type enhanced, 425.5 nCPM)
- GPR137C: (cell type enhanced, 202.1 nCPM)
- NALCN (sodium leak channel, non-selective): (cell type enhanced, 255.3 nCPM)
- EPHX1: (cell type enhanced, 608.5 nCPM)
- KCNJ9: (cell type enhanced, 10.6 nCPM)
- HDHD3: (cell type enhanced, 305.5 nCPM)
- MAGEC3: (cell type enhanced, 10.6 nCPM)
- RGPD4 (RANBP2 like and GRIP domain containing 4): (cell type enhanced, 10.6 nCPM)
- SLC26A11: (cell type enhanced, 95.7 nCPM)
- ACTL6B: (group enriched, 31.9 nCPM)
- CYP21A2: (cell type enhanced, 1.8 nCPM)
- PHOX2B: (cell type enriched, 95.7 nCPM)
- ARTN: (cell type enhanced, 10.6 nCPM)
- UFSP1: (cell type enhanced, 10.6 nCPM)
- PHKA1: (cell type enhanced, 147.7 nCPM)
- FBLL1: (cell type enhanced, 31.9 nCPM)
- APLN: (cell type enhanced, 21.3 nCPM)
- SLC6A17: (cell type enhanced, 42.5 nCPM)
- CYB5B: (cell type enhanced, 692.6 nCPM)
- HELQ: (cell type enhanced, 144.7 nCPM)
- ARHGAP36: (group enriched, 138.3 nCPM)
- SORCS3: (group enriched, 223.4 nCPM)
- SNTB1: (cell type enhanced, 1124.2 nCPM)
- NSG2: (group enriched, 95.7 nCPM)
- CNTN6: (cell type enhanced, 444.8 nCPM)
- MGAT4C: (cell type enhanced, 265.9 nCPM)
- ALKAL2: (cell type enhanced, 150.2 nCPM)
- LRMDA: (cell type enhanced, 3456.5 nCPM)
- RGS5: (group enriched, 1223.2 nCPM)
- KCNK9: (cell type enhanced, 53.2 nCPM)
- NMBR: (cell type enhanced, 10.6 nCPM)
- ZCCHC18: (cell type enhanced, 10.6 nCPM)
- MDGA1: (cell type enhanced, 53.2 nCPM)
- SHISA9: (cell type enhanced, 234.0 nCPM)
- KLF14: (cell type enhanced, 10.6 nCPM)
- ADAMTS12: (cell type enhanced, 148.8 nCPM)
- APLP1 (amyloid beta precursor like protein 1): (cell type enhanced, 159.6 nCPM)
- CHRNA6: (cell type enhanced, 10.6 nCPM)
- SUV39H1: (cell type enhanced, 21.3 nCPM)
- GDF10: (group enriched, 53.2 nCPM)
- RAPGEF4: (cell type enhanced, 683.9 nCPM)
- CALY (calcyon neuron specific vesicular protein): (cell type enhanced, 148.9 nCPM)
- ZFR2: (cell type enhanced, 85.1 nCPM)
- FDX1: (cell type enhanced, 1824.0 nCPM)
- KRT9: (cell type enhanced, 10.6 nCPM)
- CHRNA7: (cell type enhanced, 53.2 nCPM)
- CYB561A3: (group enriched, 165.8 nCPM)
- ZNF541: (cell type enhanced, 27.7 nCPM)
- TBX3: (cell type enhanced, 654.2 nCPM)
- FAM171B (family with sequence similarity 171 member B): (cell type enhanced, 276.6 nCPM)
- SMIM45: (group enriched, 10.6 nCPM)
- METTL17: (cell type enhanced, 107.2 nCPM)
- IGSF1: (cell type enhanced, 42.5 nCPM)
- SMIM10L2A: (cell type enhanced, 36.9 nCPM)
- PGM5: (cell type enhanced, 339.9 nCPM)
- SREBF1: (cell type enhanced, 274.0 nCPM)
- ELP1: (cell type enhanced, 330.3 nCPM)
- ANKRD52: (cell type enhanced, 81.4 nCPM)
- PAPSS2 (3'-phosphoadenosine 5'-phosphosulfate synthase 2): (cell type enhanced, 1065.3 nCPM)
- CYP11A1: (cell type enhanced, 104.0 nCPM)
- MGARP: (cell type enhanced, 120.1 nCPM)
- NBPF3: (cell type enhanced, 98.6 nCPM)
- CELF4: (group enriched, 265.9 nCPM)
- ZNF449: (cell type enhanced, 42.8 nCPM)
- KCNK3: (cell type enhanced, 330.2 nCPM)
- UNC5A: (cell type enhanced, 42.5 nCPM)
- HS2ST1: (cell type enhanced, 315.9 nCPM)
- PCDH15: (cell type enhanced, 1026.5 nCPM)
- RUFY3: (cell type enhanced, 842.9 nCPM)
- TLX2: (group enriched, 21.3 nCPM)
- GPR155: (cell type enhanced, 393.6 nCPM)
- AKAP7: (cell type enhanced, 273.3 nCPM)
- LINGO2: (cell type enhanced, 851.0 nCPM)
- SLC38A11: (cell type enhanced, 244.6 nCPM)
- FAIM2: (group enriched, 127.6 nCPM)
- SPOCK3: (group enriched, 723.3 nCPM)
- NDRG4: (cell type enhanced, 265.9 nCPM)
- GIPC2: (cell type enhanced, 303.3 nCPM)
- CYP17A1: (cell type enriched, 3116.7 nCPM)
- FSTL5: (cell type enhanced, 436.1 nCPM)
- RMDN2: (cell type enhanced, 327.4 nCPM)
- JAKMIP2: (cell type enhanced, 276.6 nCPM)
- AVPR1A: (cell type enhanced, 75.0 nCPM)
- MCF2: (cell type enhanced, 139.3 nCPM)
- SLC2A14: (cell type enhanced, 89.3 nCPM)
- GPR176: (cell type enhanced, 95.7 nCPM)
- ZNF275: (cell type enhanced, 189.7 nCPM)
- PCDHB9: (cell type enhanced, 42.5 nCPM)
- SYT14: (cell type enhanced, 202.1 nCPM)
- CACNA2D3: (cell type enhanced, 989.2 nCPM)
- SPRY4: (cell type enhanced, 74.5 nCPM)
- SPEG: (cell type enhanced, 74.5 nCPM)
- DDC: (cell type enhanced, 63.8 nCPM)
- ARHGEF28: (cell type enhanced, 1081.8 nCPM)
- OPRM1: (cell type enhanced, 106.4 nCPM)
- DYNC1I1: (cell type enhanced, 702.0 nCPM)
- CYP11B1: (cell type enriched, 2302.2 nCPM)
- PLAGL1: (cell type enhanced, 548.6 nCPM)
- SAMD13 (sterile alpha motif domain containing 13): (cell type enhanced, 53.2 nCPM)
- KCNC4: (cell type enhanced, 74.5 nCPM)
- ARSF: (cell type enhanced, 42.5 nCPM)
- UNC13A: (cell type enhanced, 74.5 nCPM)
- KIF16B: (cell type enhanced, 425.6 nCPM)
- EGFLAM: (cell type enhanced, 329.7 nCPM)
- EPHX2 (epoxide hydrolase 2): (cell type enhanced, 224.3 nCPM)
- ENSG00000290316: (cell type enhanced, 14.8 nCPM)
- NRCAM: (group enriched, 1220.5 nCPM)
- CELF3: (group enriched, 74.5 nCPM)
- ASB4: (cell type enhanced, 190.5 nCPM)
- CELSR3 (cadherin EGF LAG seven-pass G-type receptor 3): (cell type enhanced, 10.6 nCPM)
- DCLK3: (group enriched, 21.3 nCPM)
- SLIT3: (cell type enhanced, 712.7 nCPM)
- MC2R: (cell type enriched, 247.1 nCPM)
- RGN: (cell type enhanced, 834.3 nCPM)
- KCNH8: (cell type enhanced, 510.6 nCPM)
- GDF7: (cell type enhanced, 31.9 nCPM)
- P3H2: (cell type enhanced, 848.3 nCPM)
- NR5A1: (cell type enhanced, 89.5 nCPM)
- C2CD2: (cell type enriched, 999.5 nCPM)
- CACNA1B: (cell type enhanced, 319.1 nCPM)
- ST8SIA5: (cell type enhanced, 84.4 nCPM)
- NCAM2: (cell type enhanced, 1106.2 nCPM)
- STAR: (group enriched, 1876.3 nCPM)
- ANTXR1: (cell type enhanced, 441.2 nCPM)
- MAP3K15: (cell type enhanced, 493.7 nCPM)
- GNS: (cell type enhanced, 312.4 nCPM)
- GALNT13: (cell type enhanced, 744.6 nCPM)
- ADCYAP1R1: (group enriched, 127.6 nCPM)
- HTR1B: (cell type enhanced, 10.6 nCPM)
- CTXND1: (cell type enhanced, 75.8 nCPM)
- TMEM198: (cell type enhanced, 42.5 nCPM)
- KAT2A: (cell type enhanced, 99.7 nCPM)
- TUBB4A: (cell type enhanced, 39.3 nCPM)
- SLC31A1: (cell type enhanced, 234.0 nCPM)
- ABCA1: (cell type enhanced, 862.8 nCPM)
- MAGEE1: (cell type enhanced, 31.9 nCPM)
- GRM7: (group enriched, 1138.1 nCPM)
- OPRD1: (group enriched, 21.3 nCPM)
- SLC8B1: (cell type enhanced, 209.0 nCPM)
- GPR61: (cell type enhanced, 10.6 nCPM)
- FADS1 (fatty acid desaturase 1): (cell type enhanced, 165.1 nCPM)
- AMER3: (cell type enhanced, 10.6 nCPM)
- ADGRA1: (cell type enhanced, 31.9 nCPM)
- PDP1: (cell type enhanced, 165.4 nCPM)
- CTNNAL1: (cell type enhanced, 759.3 nCPM)
- MIEF2: (cell type enhanced, 10.6 nCPM)
- NOX3 (NADPH oxidase 3): (cell type enhanced, 10.6 nCPM)
- ABCB1: (cell type enhanced, 747.9 nCPM)
- TENM3: (cell type enhanced, 1330.7 nCPM)
- IGFBPL1: (cell type enhanced, 21.3 nCPM)
- KLHL4: (cell type enhanced, 366.9 nCPM)
- CARTPT (CART prepropeptide): (group enriched, 148.9 nCPM)
- KCNN2: (cell type enhanced, 166.6 nCPM)
- MAB21L2: (cell type enhanced, 21.3 nCPM)
- ZFHX4: (cell type enhanced, 288.3 nCPM)
- SHANK1: (cell type enhanced, 42.5 nCPM)
- ZNF319: (cell type enhanced, 21.3 nCPM)
- ST3GAL5: (cell type enhanced, 522.1 nCPM)
- HDAC9 (histone deacetylase 9): (cell type enhanced, 2648.6 nCPM)
- HSD3B2 (hydroxy-delta-5-steroid dehydrogenase, 3 beta- and steroid delta-isomerase 2): (cell type enriched, 2208.4 nCPM)
- IGSF22 (immunoglobulin superfamily member 22): (cell type enhanced, 21.3 nCPM)
- EPHA8: (cell type enhanced, 31.9 nCPM)
- SRRM3: (group enriched, 191.5 nCPM)
- ROBO1: (cell type enhanced, 1648.7 nCPM)
- TAFA1: (group enriched, 329.7 nCPM)
- AMDHD1: (group enriched, 85.4 nCPM)
- CIB4: (group enriched, 81.5 nCPM)
- PCDHB6: (group enriched, 10.6 nCPM)
- DAAM2: (cell type enhanced, 286.1 nCPM)
- CDK5R2: (group enriched, 21.3 nCPM)
- CAMK2N2: (group enriched, 31.9 nCPM)
- ENSG00000256825: (cell type enhanced, 10.6 nCPM)
- RGS7: (cell type enhanced, 851.0 nCPM)
- XKR7: (group enriched, 10.6 nCPM)
- SMIM10L2B: (cell type enhanced, 10.6 nCPM)
- NKAIN1: (group enriched, 63.8 nCPM)
- HAPSTR2: (cell type enhanced, 4.3 nCPM)
- DLK1: (group enriched, 1616.8 nCPM)
- FAM163B: (group enriched, 31.9 nCPM)
- KCTD16: (cell type enhanced, 436.1 nCPM)
- TSPAN18: (cell type enhanced, 86.6 nCPM)
- UGT3A2 (UDP glycosyltransferase family 3 member A2): (cell type enhanced, 10.6 nCPM)
- HMGCLL1: (cell type enhanced, 138.3 nCPM)
- TUB: (cell type enhanced, 95.7 nCPM)
- PRUNE2: (cell type enhanced, 1074.3 nCPM)
- SYT5 (synaptotagmin 5): (cell type enhanced, 31.9 nCPM)
- KCNQ2: (group enriched, 74.5 nCPM)
- B3GAT1: (cell type enhanced, 42.5 nCPM)
- SLC16A9 (solute carrier family 16 member 9): (group enriched, 850.0 nCPM)
- SAMD11: (cell type enhanced, 63.8 nCPM)
- AOX1 (aldehyde oxidase 1): (group enriched, 895.9 nCPM)
- VSTM4: (cell type enhanced, 367.2 nCPM)
- BSN: (cell type enhanced, 42.5 nCPM)
- SLITRK4: (cell type enhanced, 79.4 nCPM)
- CYP2U1: (cell type enhanced, 74.5 nCPM)
- NTRK1: (cell type enhanced, 31.9 nCPM)
- SLC23A2: (cell type enhanced, 564.1 nCPM)
- TSHZ2: (cell type enhanced, 2204.0 nCPM)
- FBN2: (cell type enhanced, 721.7 nCPM)
- TMEM130: (group enriched, 159.6 nCPM)
- BRINP2: (cell type enhanced, 74.5 nCPM)
- SCD5: (cell type enhanced, 511.1 nCPM)
- BABAM2: (cell type enhanced, 2215.4 nCPM)
- TMEM108: (cell type enhanced, 549.5 nCPM)
- RASD2: (cell type enhanced, 31.9 nCPM)
- C1orf226: (cell type enhanced, 31.9 nCPM)
- MERTK: (cell type enhanced, 246.3 nCPM)
- GASK1B: (cell type enhanced, 407.4 nCPM)
- SLC18A1: (group enriched, 106.4 nCPM)
- GARNL3: (cell type enhanced, 265.9 nCPM)
- PPFIA2 (PPFI scaffold protein A2): (group enriched, 712.7 nCPM)
- TMEM271: (group enriched, 10.6 nCPM)
- FRRS1L: (cell type enhanced, 170.2 nCPM)
- DLX2: (cell type enhanced, 10.6 nCPM)
- PCDHGA1: (cell type enhanced, 10.6 nCPM)
- SLC24A2: (cell type enhanced, 797.8 nCPM)
- ENSG00000254706: (cell type enhanced, 53.2 nCPM)
- SOAT1: (cell type enhanced, 897.6 nCPM)
- CAMK2B: (cell type enhanced, 159.6 nCPM)
- ABCC8: (cell type enhanced, 191.5 nCPM)
- XKRX: (cell type enhanced, 21.3 nCPM)
- MOCOS: (cell type enhanced, 166.2 nCPM)
- RFX6 (regulatory factor X6): (group enriched, 170.2 nCPM)
- HS6ST3: (cell type enhanced, 1361.5 nCPM)
- MAST1: (cell type enhanced, 42.5 nCPM)
- SCARB1: (cell type enriched, 2251.3 nCPM)
- PNMT: (cell type enhanced, 244.6 nCPM)
- FGF14 (fibroblast growth factor 14): (cell type enhanced, 1489.2 nCPM)
- TMEM245: (cell type enhanced, 635.4 nCPM)
- ATCAY: (cell type enhanced, 127.6 nCPM)
- SLIT2 (slit guidance ligand 2): (cell type enhanced, 1431.1 nCPM)
- PABPC5 (poly(A) binding protein cytoplasmic 5): (cell type enhanced, 24.0 nCPM)
- NPR2: (cell type enhanced, 21.3 nCPM)
- ELAVL4: (cell type enhanced, 382.9 nCPM)
- NR1H4: (cell type enhanced, 212.1 nCPM)
- CNTFR: (cell type enhanced, 53.2 nCPM)
- MYH15: (cell type enhanced, 42.5 nCPM)
- NR0B1: (cell type enhanced, 58.8 nCPM)
- DLX1: (cell type enhanced, 10.6 nCPM)
- CYYR1: (cell type enhanced, 333.0 nCPM)
- PAQR6: (cell type enhanced, 21.3 nCPM)
- SLC18A2: (cell type enhanced, 138.3 nCPM)
- LRRC4B: (cell type enhanced, 42.5 nCPM)
- JAKMIP3 (Janus kinase and microtubule interacting protein 3): (cell type enhanced, 42.5 nCPM)
- PCSK2: (group enriched, 882.9 nCPM)
- SHC3: (cell type enhanced, 433.3 nCPM)
- STAC: (cell type enhanced, 202.1 nCPM)
- GABRQ: (cell type enhanced, 10.6 nCPM)
- LRRC38: (group enriched, 46.7 nCPM)
- SYT10: (cell type enhanced, 53.2 nCPM)
- NOMO1: (cell type enhanced, 21.3 nCPM)
- DBH: (cell type enriched, 893.5 nCPM)
- INSM1: (cell type enhanced, 74.5 nCPM)
- MAGEB3: (group enriched, 10.6 nCPM)
- UNC5C: (cell type enhanced, 2478.4 nCPM)
- PSD3: (cell type enhanced, 1567.7 nCPM)
- SGSH: (cell type enhanced, 39.6 nCPM)
- DRGX: (cell type enriched, 42.5 nCPM)
- CNTNAP5: (group enriched, 425.5 nCPM)
- RIMBP2: (cell type enhanced, 308.5 nCPM)
- MAP3K5: (cell type enhanced, 2392.7 nCPM)
- ARRDC3 (arrestin domain containing 3): (cell type enhanced, 500.8 nCPM)
- ATRNL1: (cell type enhanced, 1637.9 nCPM)
- VWA5B2: (cell type enhanced, 255.3 nCPM)
- KCNK2: (cell type enriched, 288.3 nCPM)
- RET: (cell type enhanced, 234.0 nCPM)
- FAM162B: (group enriched, 159.6 nCPM)
- NLK: (cell type enhanced, 888.5 nCPM)
